# polymicrogyria

Organism: Homo sapiens
Source: Alliance of Genome Resources disease annotations
Evidence codes: IAGP association of genotype and phenotype; IEA electronic annotation

A brain disease that is characterized by malformation of the developing brain characterized by abnormal cortical lamination and an unusual folding pattern of the cerebral cortex such that all or part of the brain surface is taken up by an excessive number of small folds (gyri).

Associated genes (11):
- WDR62 (WD repeat domain 62): implicated, IAGP PMID:21834044
- TUBA8 (tubulin alpha 8): implicated via orthology, IEA based on TUB1 (Sce)
- TUBA3C (tubulin alpha 3c): implicated via orthology, IEA based on TUB1 (Sce)
- TUBA1A (tubulin alpha 1a): implicated via orthology, IEA based on TUB1 (Sce)
- TUBA4A (tubulin alpha 4a): implicated via orthology, IEA based on TUB1 (Sce)
- TUBAL3 (tubulin alpha like 3): implicated via orthology, IEA based on TUB1 (Sce)
- TUBA3D (tubulin alpha 3d): implicated via orthology, IEA based on TUB1 (Sce)
- TUBA1B (tubulin alpha 1b): implicated via orthology, IEA based on TUB1 (Sce)
- TUBA3E (tubulin alpha 3e): implicated via orthology, IEA based on TUB1 (Sce)
- DYNC1H1 (dynein cytoplasmic 1 heavy chain 1): implicated via orthology, IEA based on DYN1 (Sce)
- TUBA1C (tubulin alpha 1c): implicated via orthology, IEA based on TUB1 (Sce)

Further genes annotated to more specific terms (2):
ADGRG1 FIG4

Identifier: DOID:0080918
Synonyms: Cerebral Micropolygyria; Cerebral Micropolygyrias; Cerebral Polymicrogyria; Cerebral Polymicrogyrias; Micropolygyria; Micropolygyrias
Parent terms: is a Malformations of Cortical Development, Group III
Child terms with annotated genes: complex cortical dysplasia with other brain malformations 14A (1); bilateral parasagittal parieto-occipital polymicrogyria (1); complex cortical dysplasia with other brain malformations 14B (1)
